# ZNF488 (zinc finger protein 488)

Organism: Homo sapiens
Source: ChEA3 tissue library, muscle
Content: genes co-expressed with the factor in samples of this tissue

Co-expressed genes (300):
CDCA7, MCIDAS, RASGEF1C, TCF3, SP9, KCNK5, FBL, TTLL4, ANP32B, SMARCD1, SP3P, KHSRP, WNT10B, KHDRBS1, PTBP1, TRIB2, GTF3C4, MAPK8IP1, CAD, ELAVL1, MYBL2, ILF3, HNRNPA3, POGLUT3, UBE2SP1,
HNRNPD, STMN3, HDAC1, RPL12P38, RCC2, NDC1, ETV4, HS6ST2, PHF19, DSCC1, ORC1, MCM7, DNMT1, VAX1, MCM6, CTBP2, SPRED2, KCNG3, CEACAM21, RP11-760D2.10, TYMS, PSAT1P1, TRIL, SEPHS1, FAM171B,
CITED1, NUP188, HNRNPUL1, EDN3, NUCLEOLIN, POLDIP3, TNPO2, CNIH2, RP11-402P6.12, RUSC1, RPL7A, RAB39A, TP53, MARCKSL1, HDAC2, E2F6P4, RPSA, CENPO, PRAME, GINS2, HNRNPA1, RRP1B, PAICS, WASF2, PRPF38A,
THBS3, EEF1A1P6, DHX33, HMGN2P17, RPL12, EZH2, RPS2P48, PALM3, ZDHHC18, RBBP4P5, NLE1, GAGE1, FOXM1, ASAP1, SMPD4, CCND3, SAPCD2, NOLC1, LRTM2, PTMA, DEPDC1B, MIS18A, MSTN, PRR22, SRSF6,
HNRNPA1P52, RP11-325P15.1, HNRNPA1P39, SSBP4, AC022210.2, RPL5, RP11-134K13.2, PSRC1, RAC3, SULT4A1, RP11-494M8.1, RPL37A, PRAC2, PCGF2, CTAG1A, PPRC1, LHFPL3, SF3A2, RPL28, RP11-589F5.4, RUMY4, BLMH, BUB3, PRPF38B, U2AF2,
ASIC1, TREX2, UBE2I, HNRNPA1P56, RPL13P, CTAG1B, NRM, PABPC1, SLC25A5P3, HNRNPA3P1, ARHGAP39, MEST, PPT1, MAGEA2, TCF7L1, RAC1, RPL36A-HNRNPH2, CTAG2, PHB1P18, FOXD2, TUFMP1, CDCA8, SNX18P14, MUM1, PRAC1,
NGFR, RP11-561N12.2, PKN3, RP11-405A12.1, RP11-386G11.11, AC073900.4, NCAPD2, CSNK2A2, GAGE2A, PABPC1P10, DSCR8, MED15P1, C18orf54, HNRNPA1P22, DSCR4, XAGE1A, SMARCB1, SRSF7, EIF2AK1, PBX4, NUP160, HMGA1P8, HNRNPKP4, OR8G3, CASP2,
RCC1, RPS7, AC073310.4, RPS8, EEF1A1P33, RP11-312J18.5, SRSF3, RRM2, HNRNPA1P65, RAD21, AC103563.3, FSD1, RPS2P35, TICRR, RBBP4, MAGEA6, HSPD1P7, ATIC, NCAPH, HNRNPA1P28, XAGE1B, IPO9, HNRNPA1P2, ENTR1, CDH24,
FBXO5, EEF2, PTMAP3, CYP4F32P, AC006539.2, RFC2, CXorf49, CXorf49B, AURKB, HNRNPA1P32, AGBL5, PPIAP29, RP11-156F23.2, HNRNPA1P30, TRIP13, ARHGAP19, SOX8, RP11-537H15.4, HNRNPA3P3, HNRNPA0, NPM3, YWHAZP2, MOV10, JPT2, CCT5P2,
AC004129.9, NDUFB9P2, DUSP6, PPIA, RP11-193H5.2, TMPO, PTGES3, QSOX2, RP6-159A1.2, CCNE1, PHGDH, HSPD1, AC007325.3, AC023491.1, TCP1, NCOA5, CNOT6, CNOT9, RP11-159H22.1, SSRP1, DLX1, UBTD2, RAVER1, TUBBP6, ISG20L2,
RP11-6K23.1, CDCA5, RPSAP61, CCT4, CMTM3, CRACD, PRMT6, RP11-669B18.1, AHCY, TLL2, GATAD2A, GAGE12J, PPP1R11P1, MEN1, RAD51, EML4, RPL18, SUPT16H, CYRIB, POLD1, PRPF19, SPRY4, CBX2, CNOT7P2, GNB3,
HMGN2, PLCG1, RUMY2, UBE2MP1, ESPL1, SNRPA, GRIK5, SNRNP200, PNN, RP11-325P15.2, CIMIP2A, AC078899.1, PLK1, AC103563.2, RP11-124D9.1, AMPD2, RPL14, KATNB1, LMNB1, DBF4, XPO5, MED15P6, RPL7AP58, NASP, RAD54L
